# ZNF785 (zinc finger protein 785)

Organism: Homo sapiens
Source: ChEA3 tissue library, urinary
Content: genes co-expressed with the factor in samples of this tissue

Co-expressed genes (300):
CROCCP3, GUSBP2, C2orf92, ZNF605, ZNF345, GTF2IRD2, ZNF765, ZNF814, GTF2IP7, LRCH3, ZNF286B, SUZ12P1, RP3-449O17.1, ZNF19, L3MBTL1, ZNF154, CARD14, ATP6AP1L, FER1L5, ZNF891, CHFR, SCAND2P, CTD-2554C21.2, ZNF26, PIGL,
SIGLEC10, TMEM191C, USP49, CCDC200, RP11-551L14.4, SCIMP, SLC25A45, DNAL1, AFG3L1P, USP8, OPRD1, ZNF548, ZNF549, FAM227A, SEPTIN7P2, RP11-52B19.10, SMIM8, RABL2B, ZNF793, ZNF397, AC156455.2, CSAD, VPS53, FRRS1L, BMS1P1,
C3orf62, EFCAB11, DET1, MPV17L, GPR37L1, RPAIN, ZNF383, SSTR2, ZNF506, CTD-2026D20.3, ZC3H6, TIMM23B, SMG1P7, ZNF969P, LRRC74BNL, CEP41, ZNF774, TRIM56, ZNF835, RP11-680E19.1, IFT38, ZNF674, CNKSR3, TCTN2, ZNF844,
VENTX, RAD9B, CATSPER2, RP1-283E3.4, PDE11A, TPTE2P2, RSU1P2, SRARP, RILPL1, RSKR, AP000347.2, CA5B, XKR5, SBF2, WTIP, SLC71A3P, RRN3P3, CATSPERB, MAPKAPK5, DNAAF1, PAAF1, UBOX5, NPIPB4, HINFP, TMEM266,
RRN3P1, SMIM31, AC025335.1, ZNF385C, CHST6, ST3GAL2, RSPH10B, A1BG, TNFRSF13C, TMEM231, LRRC37BP1, DMAC2L, RP11-849H4.2, FAM221A, CHST12, SLC27A1, NAIP, TMEM236, HMGN2P46, ZNF429, ZNF470, GRM6, TEN1-CDK3, C12orf76, SRGAP1,
ZBTB8B, ZNF578, RBM5, BCLAF3, KIAA1614, ZNF8, P2RX7, DRC8, POLR1HASP, CBFA2T2, LILRA5, RP11-466F5.6, ZNF20, TTYH1, UBE2Q2P1, MNT, LRIG2, MYO15A, NCBP3, LRRD1, CICP27, F2RL3, HNRNPA1P54, MTO1, ZNF611,
AP4S1, ZNF490, ZNF587, RP11-586D19.1, TPH1, TPTEP1, SLC26A8, ABCD4, METTL21A, ZNF557, RP11-226E21.4, MRNIP, TRIM52, GOLGA6L9, SVOP, ZNF431, HEMK1, FAM153B, ZNF726, SLC25A16, WHAMMP3, CYP1A2, SUGT1, ZNF273, ZNF546,
C5AR2, POM121L7P, ZNF268, C2orf81, GFOD2, SLC35A3, PHKG1, PCSK7, ZNF250, ZNF583, ZDHHC8BP, ARL17B, SLC25A34, PINLYP, DUXAP7, PRAM1, SHISAL2A, KCNB1, MOGAT3, ZNF829, CD33, CERS5, ABRAXAS1, WBP2NL, SIGLEC11,
LILRA2, PKD2L2, ZNF568, DTWD1, UBAP1L, LLNLF-187D8.1, TRMT44, UQCRHL, RP11-111M22.2, VDAC1P8, ZNF320, TAF8, CYP27C1, CSPG4P12, CCDC32, PXMP4, ZNF347, TMEM67, JRK, CEP43, GOLGA8R, NRDE2, ZNF813, NKAP, SAG,
SLC13A4, ELMOD3, CFAP107, RPS6KA5, CH17-472G23.2, XPNPEP3, ZNF264, BCAS4, CTD-2206N4.4, SPDYE15, RP11-124L9.2, RP11-252A24.2, VMAC, CLK3, SCAI, MAP3K12, RBM48, CCDC157, FBXO27, SPATA17, ZNF70, NYAP2, NEIL1, PCBD2, ZNF382,
MYCBPAP, ZNF675, TLCD2, RP11-286N22.8, ZBTB8A, ANKDD1A, CCT6A3P, KCNA7, ADGRD2, MYH7B, RP11-726G1.1, PDZD7, RNFT2, FAM186A, TAS2R4, FAM74A4, ZNF788P, RP11-58E21.1, NSUN5P1, RP11-270M14.1, LUC7L, FAM153CP, RP11-308D16.2, ZNF426, IPO5P1,
AGO3, SPN, SLC68A1, CA6, CASP16P, OAZ3, GPATCH2L, AACS, KIR3DX1, OR7D2, ARIH1, MRPS31P5, AC005154.7, PIGB, TLCD3B, CEP89, CTCFL, SYNE4, MLANA, TMEM120B, ABCB9, ZNF329, C10orf143, ZC3H12B, ZNF660
